Transcription factor: PRDM12 (PR/SET domain 12)
Species: Homo sapiens
Database: ChEA3 tissue library, lymphatic
Content: genes co-expressed with the factor in samples of this tissue

Co-expressed genes (300):
OR7E93P, RPL39P31, RP11-649E7.8, IGKV6D-41, RP11-307O1.1, OR5B1P, RP1-152L7.9, CASKP1, CLEC2A, RP11-413E1.2, IGHV1OR16-3, DPY19L2P5, AC007908.1, RP11-541E12.1, RP11-299J3.6, RP11-297K7.1, MTCO1P4, RP11-697H9.5, RP11-330C7.4, RP11-136I13.2, DDX11L8, CDCP2, AC079199.2, AC019084.7, LRRC72,
MAGOH3P, AC008759.1, AL022345.7, PLET1, HSD3BP4, BANF1P1, MTND2P19, RP3-366N23.4, RP11-697E2.7, AP1B1P1, NT5CP1, FAF2P1, RP11-51L5.2, AL355480.3, TRBV7-5, COX6CP17, SMR3B, AC002984.2, HSPE1P25, RP11-101B14.4, MTND3P23, DDX11L5, RP11-170N16.2, RPL34P23, RP11-438N5.2,
C1QL2, MARK2P9, AL590762.10, AC125238.2, IGLV3-16, GOLGA2P4, RP11-173A6.2, RP11-611O2.2, GUCA1B, CTD-2501B8.1, TRAJ21, RP11-568G11.5, AC007919.19, RP11-766H1.1, VAX1, BNIP5, RP13-15M17.1, AOC2, NKAIN3, C4orf17, ANKRD31, RP1-273P12.1, CH17-125A10.1, KCNJ9, RPS27P16,
FMO8P, RP11-597M17.3, RP11-108B14.4, RP5-862P8.3, RP11-55K22.2, RPL12P21, AMD1P3, RPS15AP16, RPL23AP55, TRAJ29, OPN1LW, RP11-382D8.3, NUTM1, RIBC1, RP4-800M22.2, DPRXP4, MTND5P25, RPL21P121, VPS26BP1, RP11-10L12.1, FRG2C, AC073476.1, SNRPCP4, FGFBP3, WFIKKN2,
FBXO28, DIO1, KRT8P23, RP11-101B14.1, VN1R65P, CR1L, RP11-769N21.2, RPL13P4, NEFM, C7orf25, FAM197Y3, RP11-365D9.1, FNDC7, RP11-1060J15.3, RP11-17P16.2, CTD-2218G20.1, NDUFB4P3, CLEC4GP1, BCLAF1P1, GJD4, ZPLD1, RP11-568K15.2, RPS20P4, RPL21P136, IGKV7-3,
CSNK1A1P3, C16orf95, RP11-330L19.2, BUB3P1, TRBJ2-2, RP11-162G10.1, RP11-326A13.3, FAM9A, SMIM17, IGKV3OR2-268, MTCO3P44, RPS3AP12, ALX4, MTCO3P23, SPDYE19P, NEURL1, HMGB1P20, SSX6P, CDCA4P1, SLC10A2, RP11-677N16.1, DYNLL1P2, OR2D3, TRBV18, RP11-506B6.7,
RP11-330M2.3, ANKRD30BP1, ATP5PBP1, ARB2BP, RP11-289A15.1, GGN, CDR2L, POLHP1, IL1RN, RUSC2, RPL7P17, DEFB132, RP11-349G13.1, ZNF747, ERFE, RPL13P6, IGHV5-78, BOLA2P2, MTND4P34, CREG1, RPS20P24, HNRNPA1P50, RPL23AP23, RP11-744K17.8, GPR156,
RBAK-RBAKDN, RP11-10D7.5, RBM20, TACR1, RP11-255E6.5, EREG, RP11-69M1.3, RPS23P10, RP11-820K3.4, RAD51AP1P1, RP11-405L18.4, RSL24D1P11, MMP19, AC079781.7, FAM204CP, HECW1, RP3-425P12.4, RP11-269G24.7, SLC52A2, FCF1P7, QRFP, ZNF446, DHRS13, TRAV8-1, KCTD9P4,
TXNL4B, PCDHGB9P, NPM1P26, SOX8, TRAJ32, SPATA32, MTND4LP7, RP11-18B3.2, RP11-416L21.2, DNAJC19P5, OVOL2, ABLIM3, B3GNT4, DUTP7, RP11-460N20.4, GPR3, B3GNT9, RP11-640N20.6, CEACAMP3, HNRNPA1P35, AC069542.1, STK32C, TEX26, CNTN2, ACTL11P,
ZNF775, AC005154.8, RP11-430L17.1, FTLP14, IGHJ3, ANKRD7, COX6B1P5, NT5CP2, CTB-179I1.2, ADCY10, TRAJ2, AC011933.2, MTND1P8, CYCSP40, RP11-662B19.1, DRC3, OXSM, MYPN, IGKV3D-7, ALOX12B, SLC35A2, RP11-320P11.1, YBX1P8, CIBAR1P2, CH17-224D4.2,
AC005722.4, RP11-358L22.2, C15orf62, FOXO3B, CLLU1, AP4M1, ILRUN, TRAJ46, GLYATL1P2, FTLP6, RP11-231N9.1, TEX38, RP11-392O18.2, TRAJ35, FCF1P2, TUBB3P1, TRBJ2-7, ANPEP, TMEM51, MTCYBP14, REDIC1, AC126544.4, COQ10BP2, TICAM1, ANGPTL7,
DLX5, SRARP, RP11-14I17.1, WI2-1896O14.1, DUX4, CXCL16, PDLIM1P4, RP11-113K21.1, PTGIR, DUXAP7, MTND1P11, ISCA2P1, RP11-292B8.2, RP11-144H23.2, WDCP, RBMX2P1, CTD-2613O8.1, IL11, RPL5P30, OR4D10, TMEM121B, RPL36AP33, CNTD1, CTD-2083E4.5, ACBD5
